# GO0017016 ras gtpase binding

Organism: Homo sapiens
Source: miEAA, miRWalk GO mature

microRNAs (23):
hsa-let-7e-5p, hsa-miR-101-3p, hsa-miR-125b-5p, hsa-miR-128-3p, hsa-miR-149-5p, hsa-miR-181a-5p, hsa-miR-186-5p, hsa-miR-192-5p, hsa-miR-21-5p, hsa-miR-215-5p, hsa-miR-23b-3p, hsa-miR-26b-5p, hsa-miR-30c-5p, hsa-miR-335-5p, hsa-miR-337-3p, hsa-miR-34a-5p, hsa-miR-375-3p, hsa-miR-424-5p, hsa-miR-497-5p, hsa-miR-7-5p, hsa-miR-93-3p, hsa-miR-940, hsa-miR-98-5p
